# atrioventricular canal

Organism: Danio rerio
Source: ZFIN single-gene phenotypes, by affected structure or process
Aspect: zebrafish anatomy

The part of the heart connecting the atrium to the cardiac ventricle.

Genes whose perturbation gives this phenotype (62):
- acvr1l (activin A receptor, type 1 like): (myocardium absent) acvr1l<tm110b/tm110b> ZDB-PUB-110524-22; (mislocalised) acvr1l<tm110b/tm110b> ZDB-PUB-110524-22
- adap2 (ArfGAP with dual PH domains 2): (shape) s843Tg; sd2Tg + MO1-adap2 ZDB-PUB-140513-180
- apc (APC regulator of WNT signaling pathway): (unstructured) apc<zf134/zf134> ZDB-PUB-110524-22; (obstructed) apc<hu745/hu745> ZDB-PUB-031014-8
- arhgef7b (Rho guanine nucleotide exchange factor 7b): (malformed) arhgef7b<m292/m292> ZDB-PUB-140513-393
- atg5 (ATG5 autophagy related 5 homolog (S. cerevisiae)): (increased distribution) AB + MO4-atg5 ZDB-PUB-140321-6; (mislocalised) AB + MO4-atg5 ZDB-PUB-140321-6
- atg7 (ATG7 autophagy related 7 homolog (S. cerevisiae)): (mislocalised) AB + MO1-atg7 ZDB-PUB-140321-6; (increased distribution) AB + MO1-atg7 ZDB-PUB-140321-6
- becn1 (beclin 1, autophagy related): (mislocalised) AB + MO2-becn1 ZDB-PUB-140321-6; (increased distribution) AB + MO2-becn1 ZDB-PUB-140321-6
- cemip2 (cell migration inducing hyaluronidase 2): (increased distribution) cemip2<sk38/sk38> ZDB-PUB-190826-18; (myocardium increased distribution) cemip2<sk38/sk38>; ia4Tg ZDB-PUB-190826-18; (distended) cemip2<hu5935/hu5935> (AB/TL) ZDB-PUB-110914-5; 2 more
- chrm3a (cholinergic receptor, muscarinic 3a): (increased amount) WT + MO1-chrm3a ZDB-PUB-191022-5
- chsy1 (chondroitin sulfate synthase 1): (aplastic) AB/TU + MO1-chsy1 ZDB-PUB-091120-23
- cmlc1 (cardiac myosin light chain-1): (decreased amount) ubs3Tg; zf350Tg + MO2-cmlc1 ZDB-PUB-160726-3
- egr3 (early growth response 3): (endothelial cell migration decreased process quality) egr3<bns577/+>; egr3<bns576Pt/+>; rk8Tg ZDB-PUB-240516-5; (endothelial cell migration decreased process quality) egr3<bns577/+>; egr3<bns576Pt/+>; is4Tg; nkuasgfp1aTg ZDB-PUB-240516-5
- ezh2 (enhancer of zeste 2 polycomb repressive complex 2 subunit): (anatomical region mislocalised) ezh2<hu5670/hu5670> ZDB-PUB-160506-10
- fn1b (fibronectin 1b): (cell spatial pattern) AB + MO3-fn1b ZDB-PUB-160526-6
- foxc1a (forkhead box C1a): (decreased amount) foxc1a<nju19/nju19> ZDB-PUB-171123-5; (spatial pattern) foxc1a<nju19/nju19> ZDB-PUB-171123-5; (increased distribution) foxc1a<nju19/nju19> ZDB-PUB-171123-5; 1 more
- foxn4 (forkhead box N4): (decreased size) foxn4<s644/s644>; s883Tg; s896Tg ZDB-PUB-080326-29; (decreased size) foxn4<s644/s644>; twu34Tg ZDB-PUB-080326-29; (decreased size) twu34Tg + MO1-foxn4 ZDB-PUB-080326-29
- gars1 (glycyl-tRNA synthetase 1): (mesenchymal cell decreased amount) gars1<s266/s266>; ia5Tg ZDB-PUB-160325-7
- gata1a (GATA binding protein 1a): (blood circulation process quality) sd2Tg + MO1-gata1a ZDB-PUB-160726-3; (increased amount) ubs10Tg + MO1-gata1a ZDB-PUB-160526-6
- gata2a (GATA binding protein 2a): (decreased amount) ig11Tg + MO1-gata2a ZDB-PUB-160726-3; (decreased amount) ubs3Tg; zf350Tg + MO1-gata2a ZDB-PUB-160726-3; (blood circulation process quality) sd2Tg + MO1-gata2a ZDB-PUB-160726-3; 1 more
- hace1 (HECT domain and ankyrin repeat containing E3 ubiquitin protein ligase 1): (morphology) AB + MO1-hace1 ZDB-PUB-171013-4
- has2 (hyaluronan synthase 2): (endocardium decreased length) s843Tg + MO1-has2 ZDB-PUB-111011-3; (increased width) f1Tg + MO1-has2 ZDB-PUB-140318-20
- ids (iduronate 2-sulfatase): (increased amount) ia4Tg + MO1-ids ZDB-PUB-170324-4
- kcnh6a (potassium voltage-gated channel subfamily H member 6a): (functionality) kcnh6a<tb218/tb218> ZDB-PUB-170326-5
- kctd10 (potassium channel tetramerization domain containing 10): (malformed) kctd10<zf558/zf558> ZDB-PUB-140318-20
- klf2a (KLF transcription factor 2a): (morphology) WT + MO4-klf2a ZDB-PUB-101027-51; (decreased amount) klf2a<ig4/ig4> (AB) ZDB-PUB-160526-6; (morphology) WT + MO3-klf2a ZDB-PUB-101027-51; 1 more
- krit1 (KRIT1 ankyrin repeat containing): (anatomical region cellular quality) krit1<ty219c/ty219c>; s843Tg ZDB-PUB-180722-18; (endocardial cushion formation arrested) krit1<ty219c/ty219c>; s843Tg ZDB-PUB-180125-6; (lacks all parts of type atrioventricular canal endocardial cushion) krit1<ty219c/ty219c>; s843Tg ZDB-PUB-180125-6; 1 more
- lmna (lamin A): (cardiac conduction decreased process quality) lmna<bw25/bw25> ZDB-PUB-200125-8
- med10 (mediator complex subunit 10): (endocardial cushion absent) med10<m683/m683>; y1Tg ZDB-PUB-160628-12; (absent) med10<m683/m683> ZDB-PUB-160628-12; (mislocalised) med10<m683/m683> ZDB-PUB-160628-12
- med12 (mediator complex subunit 12): (cardiac jelly absent) med12<t25870/t25870>; s896Tg ZDB-PUB-180724-6; (absent) med12<t25870/t25870> ZDB-PUB-180724-6
- mef2cb (myocyte enhancer factor 2cb): (aplastic) WT + MO2-mef2cb ZDB-PUB-120706-11
- myh6 (myosin, heavy chain 6, cardiac muscle, alpha): (constricted) myh6<s812/s812>; s843Tg ZDB-PUB-140808-4; (decreased amount) ubs10Tg + MO1-myh6 ZDB-PUB-160526-6
- ndrg4 (NDRG family member 4): (cardiac muscle cell mislocalised) WT + MO2-ndrg4 ZDB-PUB-080415-16
- nfatc1 (nuclear factor of activated T cells 1): (absent) nfatc1<bns276/bns276> (AB) ZDB-PUB-200221-32
- npnta (nephronectin a): (cardiac muscle cell increased amount) f2Tg; s883Tg + MO2-npnta ZDB-PUB-111011-3; (increased length) s883Tg + MO3-npnta ZDB-PUB-111011-3; (endocardium increased length) s843Tg + MO2-npnta ZDB-PUB-111011-3
- nr2f1a (nuclear receptor subfamily 2, group F, member 1a): (spatial pattern) nr2f1a<el512/el512> ZDB-PUB-171122-3; (increased distribution) nr2f1a<el512/el512> ZDB-PUB-171122-3
- pdlim7 (PDZ and LIM domain 7): (aplastic) WT + MO4-pdlim7 ZDB-PUB-091120-30; (morphology) WT + MO4-pdlim7 ZDB-PUB-091120-30; (aplastic) WT + MO3-pdlim7 ZDB-PUB-091120-30
- pkd2 (polycystic kidney disease 2): (decreased amount) pkd2<tc321/tc321>; ubs10Tg ZDB-PUB-160526-6; (decreased amount) pkd2<tc321/tc321>; ubs3Tg; zf350Tg ZDB-PUB-160726-3; (decreased amount) ig11Tg + MO4-pkd2 ZDB-PUB-160726-3
- plekha7a (pleckstrin homology domain containing A7a): (cardiac muscle cell morphology) twu34Tg + MO1-plekha7a ZDB-PUB-110609-40
- pou6f1 (POU class 6 homeobox 1): (myocardium decreased amount) AB + MO1-pou6f1 ZDB-PUB-181118-6; (mislocalised) AB + MO1-pou6f1 ZDB-PUB-181118-6; (cardiac muscle cell development decreased process quality) AB + MO1-pou6f1 ZDB-PUB-181118-6; 2 more
- ptpn22 (protein tyrosine phosphatase non-receptor type 22): (morphology) f1Tg + MO2-ptpn22 ZDB-PUB-221228-3
- ptprz1b (protein tyrosine phosphatase receptor type Z1b): (decreased distribution) ptprz1b<aa65/aa65>; ia5Tg; s843Tg (AB) ZDB-PUB-211116-6
- rangrf (RAN guanine nucleotide release factor): (myocardium decreased distribution) rangrf<hzu102/hzu102> (AB) ZDB-PUB-201009-12; (endocardium decreased distribution) rangrf<hzu102/hzu102> (AB) ZDB-PUB-201009-12; (myocardium decreased distribution) rangrf<hzu101/hzu101> (AB) ZDB-PUB-201009-12; 1 more
- rbx1 (ring-box 1, E3 ubiquitin protein ligase): (elongated) rbx1<bns148/bns148>; ci1Tg ZDB-PUB-210808-13
- rhoua (ras homolog family member Ua): (malformed) s883Tg + MO1-rhoua ZDB-PUB-140513-393; (cardiac muscle cell morphology) s883Tg + MO2-rhoua ZDB-PUB-140513-393; (malformed) s883Tg + MO2-rhoua ZDB-PUB-140513-393; 1 more
- rnf2 (ring finger protein 2): (increased width) rnf2<ihb808/ihb808> (AB) ZDB-PUB-211116-10; (increased distribution) rnf2<ihb806/ihb806> (AB) ZDB-PUB-211116-10; (spatial pattern) rnf2<ihb806/ihb806> (AB) ZDB-PUB-211116-10; 1 more
- rock2a (rho-associated, coiled-coil containing protein kinase 2a): (aplastic/hypoplastic) s843Tg + MO4-rock2a ZDB-PUB-180722-18; (decreased amount) s843Tg + MO4-rock2a ZDB-PUB-180722-18
- sema3fb (sema domain, immunoglobulin domain (Ig), short basic domain, secreted, (semaphorin) 3Fb): (cardiac muscle cell increased distribution) sema3fb<ca305/ca305> ZDB-PUB-220824-7
- smarca4a (SWI/SNF related BAF chromatin remodeling complex subunit ATPase 4a): (increased length) smarca4a<s481/s481> ZDB-PUB-110214-21
- smarcc1a (SWI/SNF related BAF chromatin remodeling complex subunit C1a): (tubular) smarcc1a<sk29/sk29> ZDB-PUB-230422-49; (tubular) WT + MO4-smarcc1a + MO5-smarcc1a ZDB-PUB-230422-49; (linear) WT + MO4-smarcc1a + MO5-smarcc1a ZDB-PUB-230422-49; 1 more
- smarce1 (SWI/SNF related BAF chromatin remodeling complex subunit E1): (mislocalised) smarce1<una1/una1> ZDB-PUB-181020-23; (increased amount) smarce1<una1/una1> ZDB-PUB-181020-23
- snai1b (snail family zinc finger 1b): (increased distribution) WT + MO2-snai1b ZDB-PUB-151210-1
- tbck (TBC1 domain containing kinase): (morphology) f1Tg + MO2-tbck ZDB-PUB-221228-3
- tbx2a (T-box transcription factor 2a): (increased width) WT + MO1-tbx2a ZDB-PUB-070504-19
- tbx2b (T-box transcription factor 2b): (decreased size) s843Tg + MO5-tbx2b ZDB-PUB-080326-29; (decreased size) s883Tg; s896Tg + MO5-tbx2b ZDB-PUB-080326-29
- tbx3a (T-box transcription factor 3a): (increased width) WT + MO1-tbx3a ZDB-PUB-070504-19
- tbx5a (T-box transcription factor 5a): (aplastic) tbx5a<m21/m21> ZDB-PUB-091120-30; (morphology) tbx5a<m21/+> ZDB-PUB-091120-30; (increased amount) tbx5a<hu6499/hu6499> ZDB-PUB-210811-6; 1 more
- tfpi2 (tissue factor pathway inhibitor 2): (malformed) WT + MO1-tfpi2 ZDB-PUB-141217-21
- tmsb4x (thymosin beta 4 X-linked): (malformed) WT + MO1-tmsb4x ZDB-PUB-140513-144
- tnni1b (troponin I type 1b (skeletal, slow)): (absent) tnni1b<zf3081/zf3081> ZDB-PUB-180726-6
- tnnt2a (troponin T type 2a (cardiac)): (endothelial cell migration decreased process quality) rk8Tg; ubs4Tg + MO1-tnnt2a ZDB-PUB-240516-5; (decreased amount) hu7135Tg + MO1-tnnt2a ZDB-PUB-200716-6; (decreased amount) ubs3Tg; zf350Tg + MO1-tnnt2a ZDB-PUB-160726-3; 14 more
- trpv4 (transient receptor potential cation channel, subfamily V, member 4): (decreased amount) ubs3Tg; zf350Tg + MO1-trpv4 ZDB-PUB-160726-3; (decreased amount) ubs3Tg; zf350Tg + MO2-trpv4 ZDB-PUB-160726-3; (decreased amount) trpv4<sa1671/sa1671>; ubs3Tg; zf350Tg ZDB-PUB-160726-3; 1 more
- wtip (WT1 interacting protein): (cell morphology) AB + MO2-wtip ZDB-PUB-160804-11; (mislocalised) AB + MO2-wtip ZDB-PUB-160804-11

Further genes annotated to more specific terms (28):
wnt9a, atp1a1a.1, ppm1kb, itgb1b, mmd, popdc1, hnf1ba, itga5, bue, ddl, adcy2a, fzd9b, id4, birc5b, itpr1b, mbz, vgll4b, dlst, prss23, crip2, si:ch73-105b23.6, elk, birc5a, plcb2, dre-mir-21-2,
ift88, tln1, ccm2

Identifier: ZFA:0001315
Synonyms: AV canal; AVC
Parent terms: is a anatomical entity; is a multi-tissue structure; part of heart
Child terms with annotated genes: atrioventricular canal endocardium (20); atrioventricular node (8); atrioventricular ring (12)
